Organism: Drosophila melanogaster
Source: Gene Ontology annotations
Aspect: biological process
Evidence codes: IBA biological aspect of ancestor; IGI genetic interaction; IMP mutant phenotype

Genes annotated directly (5):
- AGO2 (Argonaute 2): involved in, IGI with Top3beta PMID:30470739
- Rm62 (Rm62): involved in, IMP PMID:30470739
- Su(var)205 (Suppressor of variegation 205): involved in, IGI with Top3beta, AGO2 PMID:30470739
- Tdrd3 (Tudor domain containing 3): involved in, IMP PMID:30470739; IBA
- Top3beta (Topoisomerase 3beta): involved in, IGI with Top3beta PMID:30470739

Further genes annotated to more specific terms (1):
Su(var)3-9

GO term: siRNA-mediated heterochromatin formation
The formation of heterochromatin into a heterochromatin domain by a process mediated by a small interfering siRNA.
Identifier: GO:0141194
Parent terms: is a regulatory ncRNA-mediated heterochromatin formation
Child terms with annotated genes: siRNA-mediated pericentric heterochromatin formation (2)
